Disease: Congenital hypoplasia of ovary
Species: Homo sapiens
Database: DisGeNET, all sources
UMLS: C0685840
Class: Congenital Abnormality

Score 0.1 to 0.3 (44):
- BBS1 (Bardet-Biedl syndrome 1)
- BBS2 (Bardet-Biedl syndrome 2)
- BBS4 (Bardet-Biedl syndrome 4)
- DUSP6 (dual specificity phosphatase 6)
- FGF8 (fibroblast growth factor 8)
- FGFR1 (fibroblast growth factor receptor 1)
- GNRH1 (gonadotropin releasing hormone 1)
- GNRHR (gonadotropin releasing hormone receptor)
- ANOS1 (anosmin 1)
- KISS1 (KiSS-1 metastasis suppressor)
- LEP (leptin)
- LEPR (leptin receptor)
- NPHP1 (nephrocystin 1)
- PTPN11 (protein tyrosine phosphatase non-receptor type 11)
- TAC3 (tachykinin precursor 3)
- TACR3 (tachykinin receptor 3)
- MKKS (MKKS centrosomal shuttling protein)
- FGF17 (fibroblast growth factor 17)
- HS6ST1 (heparan sulfate 6-O-sulfotransferase 1)
- SDCCAG8 (SHH signaling and ciliogenesis regulator SDCCAG8)
- IFT27 (intraflagellar transport 27)
- TRIM32 (tripartite motif containing 32)
- NSMF (NMDA receptor synaptonuclear signaling and neuronal migration factor)
- IFT172 (intraflagellar transport 172)
- BBS9 (Bardet-Biedl syndrome 9)
- WDPCP (WD repeat containing planar cell polarity effector)
- LZTFL1 (leucine zipper transcription factor like 1)
- MKS1 (MKS transition zone complex subunit 1)
- BBS7 (Bardet-Biedl syndrome 7)
- CHD7 (chromodomain helicase DNA binding protein 7)
- WDR11 (WD repeat domain 11)
- PROK2 (prokineticin 2)
- BBS10 (Bardet-Biedl syndrome 10)
- CEP290 (centrosomal protein 290)
- SPRY4 (sprouty RTK signaling antagonist 4)
- ARL6 (ARF like GTPase 6)
- MCM8 (minichromosome maintenance 8 homologous recombination repair factor)
- KISS1R (KISS1 receptor)
- BBIP1 (BBSome interacting protein 1)
- TTC8 (tetratricopeptide repeat domain 8)
- PROKR2 (prokineticin receptor 2)
- BBS5 (Bardet-Biedl syndrome 5)
- CFAP418 (cilia and flagella associated protein 418)
- BBS12 (Bardet-Biedl syndrome 12)
